microRNA: gga-miR-1596-5p
Species: Gallus gallus
Database: miRDB v6.0
Method: targets predicted by MirTarget, scored from 50 to 100; a score above 80 is most likely real

Predicted targets, score 80 to 90 (120):
RAB7A, SAXO2, RRAGA, TMCO7, CD226, COLEC11, LOC107055444, C11ORF24, RXFP2, OAF, KCNK10, RALY, RAB11FIP2, PPM1E, CHMP7, B4GALTL, CDH9, PRKAG2, MRPS16, ERICH5, OXSR1, MARCHF4, FYN, VPS37A, IGDCC3,
MAP3K2, GUCY1A2, ANKS1A, FAM102B, LRFN2, FLI1, IL17F, FGGY, ARC, CHADL, GHITM, RXFP3, OCIAD2, GYS2, RABGAP1L, HES4, ZMYND11, NRN1, CTDSPL2, HTR4, PTPN12, COL19A1, LHX5, TSPAN17, FBXL8,
CDC42, SFMBT1, RNF128, RAE1, GRIN2A, ICK, MYOCD, ITGB5, KCNMA1, CMIP, CBLN2, YTHDF1, CDK6, LOC428144, TRAF3, UNCX, XPR1, NR2C2, NEDD9, TCF7, NDST1, PRR16, NRBF2, DIPK2B, MYOD1,
SH2B3, ERG, SERTAD4, MB21D2, OSBPL6, SDCCAG8, UBE2B, EGLN1, CREB5, ETV1, PPP2R2A, COL24A1, KCTD5, CARD11, OCA2, STXBP4, EML4, FKBP10, ANKRD44, TMEM33, YIPF4, BCL6, MAN1C1, CNOT6L, DDX3X,
PAXIP1, AFDN, HEXA, CYLD, KCNA6, RHBDL3, ACSL4, PTPN14, KDM7A, RC3H1, MICALL1, METTL11B, RBM11, FGFRL1, CLOCK, GAS2L3, SCAMP4, ELOVL6, CD151, ABCD4

Predicted targets, score 90 to 100 (33):
SUMO2 FBXL17 ANKS1B SYT4 ADIPOR2 VSTM2A SLC13A4 SDHAF4 MPC1L ZNF704 TRPS1 OLFM1 TMEM156 SOWAHA MTSS1 ZBTB20 TTC39C ITGA4 GDI1 HNRNPA2B1 PRKD1 APAF1 SP4 LOC421690 KLF7
ACSS2 MSANTD4 PAPOLB NHLRC1 GLRX5 KLF11 KCNC1 HMGCS1

Transcript models since retired from RefSeq, score 80 or more (89):
XM_001231540, XM_004934602, XM_004935375, XM_004938794, XM_004938836, XM_004939343, XM_004940450, XM_004945280, XM_004945282, XM_004949288, XM_004949289, XM_004949290, XM_015272619, XM_015276619, XM_015278610, XM_015278612, XM_015278614, XM_015279651, XM_015279670, XM_015280451, XM_015280452, XM_015280621, XM_015282211, XM_015283042, XM_015284675,
XM_015284697, XM_015284705, XM_015284710, XM_015284806, XM_015284844, XM_015285134, XM_015285305, XM_015285671, XM_015286694, XM_015287818, XM_015287823, XM_015287939, XM_015288147, XM_015288148, XM_015288150, XM_015288151, XM_015288153, XM_015288156, XM_015288157, XM_015288164, XM_015288169, XM_015288175, XM_015288177, XM_015288180, XM_015288190,
XM_015290300, XM_015290301, XM_015290302, XM_015290368, XM_015290369, XM_015290532, XM_015290534, XM_015290535, XM_015290536, XM_015290537, XM_015290538, XM_015290539, XM_015290540, XM_015290541, XM_015291167, XM_015291170, XM_015291525, XM_015291547, XM_015292484, XM_015292761, XM_015293599, XM_015293981, XM_015294053, XM_015295168, XM_015295171,
XM_015295172, XM_015295173, XM_015296380, XM_015296384, XM_015296385, XM_015296386, XM_015296409, XM_015300252, XM_015300256, XM_414938, XM_421732, XM_422156, XM_422601, XM_423809
